S100 calcium-binding protein B (S100B)
Therapeutic Target Database, clinical trial target

Gene: S100B
Synonyms: S-100 protein subunit beta; S-100 protein beta chain; Protein S100-B
Class: S100 calcium-binding protein
Function: Physiological concentrations of potassium ion antagonize the binding of both divalent cations, especially affecting high-affinity calcium-binding sites. Binds to and initiates the activation of STK38 by releasing autoinhibitory intramolecular interactions within the kinase. Interaction with AGER after myocardial infarction may play a role in myocyte apoptosis by activating ERK1/2 and p53/TP53 signaling. Could assist ATAD3A cytoplasmic processing, preventing aggregation and favoring mitochondrial localization. May mediate calcium-dependent regulation on many physiological processes by interacting with other proteins, such as TPR-containing proteins, and modulating their activity. Weakly binds calcium but binds zinc very tightly-distinct binding sites with different affinities exist for both ions on each monomer.

Drugs by highest clinical status
Phase 2/3: ONO-2506 (modulator)
